microRNA set: GO0000145 exocyst
Species: Mus musculus
Database: miEAA, miRWalk GO mature

microRNAs (7):
- mmu-miR-15a-5p
- mmu-miR-24-3p
- mmu-miR-26a-5p
- mmu-miR-340-5p
- mmu-miR-362-5p
- mmu-miR-9-5p
- mmu-miR-96-5p
